# sequence-specific DNA binding (GO:0043565)

Organism: Drosophila melanogaster
Source: FlyEnrichr library GO Molecular Function 2018
Set type: genes annotated to a Gene Ontology molecular function

Genes (139):
- abd-A (abdominal A)
- ac (achaete)
- al (aristaless)
- apt (apontic)
- Atf-2 (Activating transcription factor-2)
- Atf3 (Activating transcription factor 3)
- Axud1 (AXIN1 up-regulated 1)
- bap (bagpipe)
- bin (biniou)
- brk (brinker)
- bs (blistered)
- btd (buttonhead)
- cbt (cabut)
- Cf2 (Chorion factor 2)
- CG10543 (uncharacterized protein)
- CG10654 (uncharacterized protein)
- CG11398 (uncharacterized protein)
- CG15336 (uncharacterized protein)
- CG1602 (uncharacterized protein)
- CG1603 (uncharacterized protein)
- CG17328 (uncharacterized protein)
- CG17803 (uncharacterized protein)
- CG17806 (uncharacterized protein)
- CG18262 (uncharacterized protein)
- CG2120 (uncharacterized protein)
- CG30431 (uncharacterized protein)
- CG3065 (uncharacterized protein)
- CG31008 (uncharacterized protein)
- CG32767 (uncharacterized protein)
- CG3281 (uncharacterized protein)
- CG3847 (uncharacterized protein)
- CG43347 (uncharacterized protein)
- CG4424 (uncharacterized protein)
- CG4730 (uncharacterized protein)
- CG6791 (uncharacterized protein)
- CG6813 (uncharacterized protein)
- CG7423 (uncharacterized protein)
- CG7691 (uncharacterized protein)
- CG8478 (uncharacterized protein)
- chn (charlatan)
- cic (capicua)
- Cph (Chronophage)
- crp (cropped)
- CTCF (CTCF)
- cwo (clockwork orange)
- D (Dichaete)
- da (daughterless)
- Deaf1 (Deformed epidermal autoregulatory factor-1)
- Dfd (Deformed)
- Dif (Dorsal-related immunity factor)
- dl (dorsal)
- Dp (DP transcription factor)
- Dr (Drop)
- dve (defective proventriculus)
- E(spl)m3-HLH (Enhancer of split m3, helix-loop-helix)
- E(spl)m7-HLH (Enhancer of split m7, helix-loop-helix)
- E(spl)m8-HLH (Enhancer of split m8, helix-loop-helix)
- E(spl)mbeta-HLH (Enhancer of split mbeta, helix-loop-helix)
- E(spl)mgamma-HLH (Enhancer of split mgamma, helix-loop-helix)
- Elba2 (Early boundary activity 2)
- en (engrailed)
- EndoGI (Endonuclease G inhibitor)
- exd (extradenticle)
- ey (eyeless)
- gem (gemini)
- grh (grainy head)
- grn (grain)
- gt (giant)
- hb (hunchback)
- Hey (Hairy/E(spl)-related with YRPW motif)
- Hr38 (Hormone receptor-like in 38)
- Hrb87F (Heterogeneous nuclear ribonucleoprotein at 87F)
- Hrb98DE (Heterogeneous nuclear ribonucleoprotein at 98DE)
- hry (hairy)
- Hsf (Heat shock factor)
- indra (indra)
- insv (insensitive)
- Irbp (Inverted repeat-binding protein)
- kay (kayak)
- ken (ken and barbie)
- kipf (kipferl)
- Klf15 (Kruppel-like factor 15)
- klu (klumpfuss)
- Ku80 (Ku80)
- l(1)sc (lethal of scute)
- luna (luna)
- Mad (Mothers against dpp)
- mael (maelstrom)
- mamo (maternal gene required for meiosis)
- MESR4 (Misexpression suppressor of ras 4)
- Mitf (mitf)
- Mnt (Mnt)
- mod (modulo)
- Myc (Myc)
- Neu2 (Neuroectoderm-expressed 2)
- Nf-YA (Nuclear factor Y-box A)
- Nf-YB (Nuclear factor Y-box B)
- Nf-YC (Nuclear factor Y-box C)
- pan (pangolin)
- Pbp45 (PSEA-binding protein 45kD)
- Pbp49 (PSEA-binding protein 49kD)
- Pbp95 (PSEA-binding protein 95kD)
- Pcl (Polycomblike)
- Pdp1 (PAR-domain protein 1)
- peb (pebbled)
- pita (pita)
- Plzf (Promyelocytic leukemia zinc finger)
- pnr (pannier)
- pnt (pointed)
- psq (pipsqueak)
- Pur-alpha (Purine-rich binding protein-alpha)
- Rel (Relish)
- Rfx (Rfx)
- RPA1 (Replication protein A1)
- RPA2 (Replication protein A2)
- run (runt)
- Saf-B (Scaffold attachment factor B)
- salm (spalt major)
- salr (spalt-related)
- sc (scute)
- Scr (Sex combs reduced)
- sd (scalloped)
- sim (single-minded)
- Smg5 (Smg5 nonsense mediated mRNA decay factor)
- Smg6 (Smg6)
- so (sine oculis)
- Sox14 (Sox box protein 14)
- srp (serpent)
- Ssdp (Sequence-specific single-stranded DNA-binding protein)
- TfAP-2 (Transcription factor AP-2)
- tgo (tango)
- Trax (Translin associated factor X)
- trsn (translin)
- wor (worniu)
- z (zeste)
- zen (zerknullt)
- zf30C (zinc finger protein 30C)
- Zif (Zinc-finger protein)
- ZIPIC (Zinc-finger protein interacting with CP190)
